Organism: Homo sapiens
Source: GTRD 20.06 (part 7 of 7)
Method: at least one ChIP-seq meta-cluster of the factor in the promoter, -1000 to +100 bp from the transcription start site

Bound genes, continued:
PITPNM3, LINC01013, CABP4, ENSG00000259132, XIST, AC138932.2, AL160411.1, ETV2, CDKN1B, C1orf167, AC087521.3, DNM3, SNX14, B4GALT6, H2BC4, STAG3L5P, RCCD1, PNRC1, INKA2, SUV39H2, LRFN5, SLC66A1, NID1, ENSG00000249359, PBX4,
SLC37A3, NKAPD1, ENSG00000245261, PPM1G, TMEM229A, ZNF251, ALPK2, TMEM168, EDEM1, TMEM165, OSBPL11, SLC44A3-AS1, ENSG00000282502, TRIDDENT, ZSCAN22, LRRC37B, TPO, LOC124904687, MAP2K1, DNAAF19, COPS4, AC011005.4, ENSG00000279859, ZNF512B, CYP39A1,
ZDHHC11, VDAC2, HMBS, KCTD14, LOC124903852, E2F7, MYL6B, STXBP5L, HELZ, ENSG00000249069, H2BC18, ADCK1, AC078842.1, ENSG00000272562, TMEM8B, MRPS12, NSUN3, ARSJ, AC009542.1, DHX16, BEAN1, TM2D3, ARMCX5-GPRASP2, MTHFD1, GALNT13,
CETN3-AS1, AC245884.1, HOXB5, PDIA4, SLC12A7, SYK, RNVU1-3, LINC00200, PSMA1, PTPRE, ROM1, KLF2-DT, ZNF148, APBB3, HSPB7, PRH1, ASS1, C14orf119, OS9, AVIL, SKA1, TRNAU1AP, TBX3, ARPC5L, SVIL-AS1,
ENSG00000259564, BEX2, ENSG00000237557, WEE1, MAP3K9-DT, LINC01134, ENSG00000278454, SULF1, LSG1, NPRL3, ENSG00000267676, ENSG00000234688, WDR83, HRCT1, TAF12, USP32, FAM157A, ENSG00000243696, LINC02205, ZNF2, POLR3D, RNA5SP444, CNRIP1, SAR1B, PPP2R5D,
ENSG00000255254, DDRGK1, ERI3, HOXC10, SSX2IP, ENSG00000272145, FSTL1, RPL21P42, UBN2, CLK2, CALM2, AC099524.1, NAV2, HERC2P2, RNVU1-27, PDE8B, BNIP3L, TBC1D19, FZD9, CSTF2T, ENSG00000204055, ITGAV, ENSG00000283138, MDGA2, MORC4,
ENSG00000204352, ENSG00000273259, ATP7B, AL160004.1, AP005131.2, C1orf210, LOC124903587, ZC3H3, ARMH1, ZBBX, AC011899.3, GLCE, RHBDD1, NIPSNAP3B, MKRN2, ENSG00000260572, TRMT2B, FABP5P5, MKX, ENSG00000279326, ENSG00000230385, MFSD8, LMAN1, LOC101929609, ZDHHC20,
UBALD2, LOC105371734, FGF7, HSPA14, ENSG00000264860, NXT1, AC002511.1, PITPNM1, CAPZA1, DPP8, AC079305.3, AP2S1, H2AX, ENSG00000275372, RGS3, COMMD7, LY6D, PKD1L1, LOC124902629, PTS, ENSG00000230731, AL139120.1, MIR3680-1, MT-TS2, ADGRF1,
SIDT2, FGFR2, NRXN1, AP001107.5, RFX6, WAS, TNFRSF19, AADACP1, TM4SF5, CCR5, RPL17P26, ENSG00000252839, CCDC61, ENSG00000243024, ENSG00000254487, SASH1, RAB18, DNAAF1, MYO1G, FOXN2, VDAC1P9, GATD1, ATP1B3, ENSG00000256837, LCA5,
KCNB1, TPD52, AC021549.1, ABCG1, CLSTN1, TPRN, GPN3, RNASEK, GREM1-AS1, IGFL4, ENSG00000267239, CSF3R, NUTM2B-AS1, SERTAD2, BEX5, SYNM, ATP5MG, PLEKHA8, HECTD1, ZNF69, SRA1, YTHDF3, TMA7, NT5E, ENSG00000259164,
NIBAN1, TRBJ2-1, ZNF219, RNVU1-15, FAABTP, PROX1-AS1, CCDC9B, AC022613.2, USP1, LRRC37A5P, PACRG-AS1, NKG7, STC2, SECISBP2L, LOC124900399, AC093904.1, ENSG00000236411, ENSG00000283635, S100A13, PRR29, HAND2-AS1, KNOP1, RNF217-AS1, MBTD1, TRD-AS1,
TIMM22, BUB1B, CEACAM7, APC2, AL136172.1, ENSG00000234476, RGR, DKC1, ADD3, HCP5, GALNT6, TRBJ2-3, PDE8A, ENSG00000275688, ABCC12, NEK5, KPNA4P1, EXOSC1, EVA1A, AL161896.1, HDAC11, SOCS3-DT, SLC5A10, CBFA2T3, SEL1L,
GLOD4, PHACTR1, ENSG00000260828, HILPDA-AS1, CNIH1, LINC01585, ATAD2, AC137834.2, SMIM10L2A, SNX22, PPP2R1B, SNAP29, MEF2C, TSPAN19, ZDHHC6, AL662844.4, MARCKSL1, ADCY8, ABI2, UBQLN1-AS1, DSTYK, VDAC3, LY6K, RELT, CRYZ,
ADNP, ADCY3, PSME4, OAZ3, FAM168B, TMEM72, ZNF862, ENSG00000233720, PIP5KL1, NBPF3, MED9, PPP1R12A-AS1, AC104564.2, AC005614.1, PCSK5, NPY1R, ST7L, TMEM192, DNAH3, ENSG00000234350, STRN3, CAPN14, LINC03013, FAM219A, ZNF92,
ACAD10, EEA1, DAXX, ACSBG2, PCIF1, PSEN1, ASPDH, ZBTB4, ENSG00000254829, SLC67A1, RNVU1-14, ATG5, RAB37, PLCB4, AC079336.1, AXDND1, SNX2, ENSG00000283525, SLC38A10, ENSG00000259699, ENSG00000225642, ENSG00000251151, CHST12, ENSG00000232202, SRM,
TMEM134, LLGL2, ENSG00000279029, ENSG00000268784, ENSG00000279155, METAP1, CSAD, LPAR6, SLC9D1, BTD, ENSG00000263809, USP12, LINC03143, IGHV1-2, ENSG00000253172, GOLGB1, RMI1, MYZAP, RARRES2P6, MBTPS1, SH3YL1, PARP9, LRRC8C, IER5, PEX7,
UMODL1, BPGM, ATP5MK, CATSPERE, MIR5195, EGR4, AC005342.1, TMEM14B-DT, DMXL1, TSPYL5, RPS27A, HOTAIRM1, ENSG00000250231, GPSM1, CHILL1, MAN2C1, TDH-AS1, MLXIPL, SLC16A14, ZNF260, ECE1-AS1, ZNF581, CDC42EP4, CUEDC1, PARG,
LAMA3, SLC66A2, MIR3074, BTG2, PURPL, KHNYN, ENSG00000253569, LINC01895, GAPVD1, HOOK3, AL592494.2, FRAT2, ENSG00000272172, ENSG00000272772, ARID3B, STOML2, SUSD4, EP300-AS1, SEMA3B, LIMA1, ENSG00000282697, ENSG00000182230, PPP1R7, MTFR1, GALNT1,
EEF2, AC007036.1, ACTN1-DT, CDC25C, ENSG00000124593, REEP6, EIF2S3, CD82, SWAP70, ATXN3, CA5A, MARCHF2, TFB1M, LOC101929566, RPS8, ENSG00000228196, TMEM67, AC022509.3, RAB30-DT, CACNB3, UBE3B, TC2N, MYBL2, RCL1, ITPRID2,
TMEM87B, SYT4, ENSG00000260910, KBTBD6-DT, ENSG00000269848, PNRC1-DT, LINC01395, MAGOH, ZNF394, NUAK2, NUP214, SARAF, LRP1B, CNST, ENSG00000215838, TMT1A, KLHL21, PTPRO, AC091820.2, SNAP23, RELB, ENSG00000241641, ACTN3, CA13, AKTIP,
C2CD2, GJC1, GNB3, AF129408.1, ZNF704, TTLL13, RPL13, MIR193A, MIPOL1, UBE2K, LYPLA2, ZNF227, SMUG1, MTATP6P1, RPS6KB2, WFS1, ENSG00000230155, PIGH, PIK3C2B, CCDC127, WDR11-DT, ENSG00000260924, FAM3D, ENSG00000225885, BTG3,
DUT-AS1, SLC35G1, GDPD1, RN7SL3, RANBP10, YAF2, JPT2, PURG, PHOSPHO1, SNORD46, ENSG00000231916, MIR100HG, ENSG00000260170, JKAMP, PTTG1, G2E3, CCL1, ATP5MC1, FENDRR, C1GALT1C1L, LINC02532, ENSG00000280041, CTTNBP2, FKBP1B, RNF7,
TRAPPC10, IGHV1-3, KCNIP3, ENSG00000167774, ROBO4, CENPB, VPS26A, TMEM130, HDLBP, ADCY7, METTL13, EPC1, PCNT, USP5, ENSG00000259370, ENSG00000237601, IMPG1, USF3, ENSG00000171570, LOC101926907, ENSG00000271418, NPM2, LOC105370947, TMEM177, AC034114.2,
GJA3, AZGP1P2, SEMA6C, PAN3, INPP1, AP000936.1, IL17RE, ENSG00000253669, TG, FBXL19, TGFB1I1, LINC01806, PIP5K1A, DVL2, TUBB1, UTP11, MIR1538, ZNF888, TSEN34, URM1, TIGD1, ENSG00000205534, DNAAF9, RNU6-8, CCL3,
PTAFR, H1-5, RNU2-32P, ENSG00000260714, DOCK7-DT, ENSG00000233711, SLC35D4, ENSG00000223935, ENSG00000269476, FBXL20, CHEK2P2, ZNRD2, SYNGR4, ZNF350, ENSG00000259475, LRRC24, OTUB2, AC087623.1, IFT80, SNX17, TTC21B, EGLN2, COL9A2, SNORA17B, ENSG00000229273,
MACC1-OT1, KCNH6, TTLL9, ENSG00000267173, LURAP1, YPEL2, ENSG00000187534, SACK1H, ENSG00000253582, SYNE4, GPER1, IER3IP1, VAMP7, TIMM10, PARD6A, AGPS, DRG2, TMEM121B, AC004069.1, ZC3H12A, DNM1L, NCOA3, DGKE, EXTL3, LINC01089,
TEP1, ENSG00000273047, ENSG00000197670, AL133346.1, AL445471.2, AL390816.1, ROR2, ENSG00000258256, ZNF655, ACSM1, MYRFL, CDIN1, DPY19L2P4, LOC102724087, LPP, TRIM26, AC011601.1, ACLY, LINC02454, SNHG3, ENSG00000258168, ENSG00000227790, PLCD3, ZNF660, TLE5,
ENSG00000253390, MCM5, IFITM5, TTF2, LAMTOR1, AC093752.2, TYSND1, LINC01231, KCTD12, CLPSL1, TMSB4X, CHCHD7, MYSM1, ERAP2, MSH5-SAPCD1, CAPN5, DEPDC1B, CCDC62, AC017002.1, ENSG00000248861, RUSC1, MYO10, CLEC2D, USP31, RNF32,
TCEAL7, POLE2, UBAP1L, C14orf180, AL157392.3, ABCA15P, RAP2A, MPHOSPH6, ENSG00000279086, TMEM91, SLC49A4, SNORD34, XXYLT1-AS2, AL135905.1, ENSG00000231424, FLI1, ENSG00000228327, CWC22, COPS3, CD37, KBTBD2, RPN1, ZNF695, TDP1, RAN,
CENPM, NSUN7, LRRC14B, SUPT16H, PDXDC1, SCYL1, CDIP1, ANKRD36, PRRT1, GNE, ETFB, AC092171.4, OSER1-DT, ARL10, TMEM131, CNEP1R1, ENSG00000257252, AXIN2, C12orf75, EAPP, PARL, ENSG00000263460, CIMIP5, DENND2C, MCOLN3,
RPL34P22, UBQLN4, PLA2G7, LINC01607, TULP2, RNU4-49P, DGAT2, SPC24, ENSG00000260455, ROCK1, NEK4, SLC35H1, METTL2A, RNA5SP146, SGSH, FGR, DCAF1, CHRNA5, AL683887.1, DMRT3, MIR4710, DAZAP1, ZBED5, RN7SK, ERCC6L2,
LAMTOR5-AS1, CLN3, IGHV4-28, CYB561, CRLF1, LRRC51, AL158151.3, MTDH, PGS1, ENSG00000251079, AP5S1, MEIOB, PDK1, AC078802.1, SEC23B, KCNH1, GPM6A, FXN, ENSG00000253468, ERAL1, RPL10, USP45, SAMD15, REXO2, DNAJC6,
LINC01524, ELOB, YY1, ENSG00000282988, OGA, MUC13, ENSG00000261832, WASL-DT, CACNG8, GANAB, RNF214, ZNF492, LMNB2, BFSP2, LINC01276, TM9SF4, ENSG00000265818, CERS4, SLC26A2, RTBDN-AS1, EPB41L1, TXN, TNK2, ENSG00000248161, DNAH14,
CAGE1, LARP4B-DT, VAX2, ENSG00000271680, CWF19L1, IGF2R, BAIAP2, VSTM2A, ENSG00000225446, H2BC14, ABALON, PLCD4, AC098934.4, ENSG00000255966, ENSG00000200895, PURA, CEP70, AC106730.1, AP001172.1, CASP9, GPR55, TM9SF1, KIF2C, ENSG00000254536, ZC3H8,
TMEM178A, AC011461.1, STMP1, THAP5, TNKS2-DT, RPL7A, LOC93429, ENSG00000236080, HP1BP3, PCDHAC1, TLCD4, CLTC, PODXL2, RAD51D, VPS37A, ITPR3, OAZ2, RAB25, KCNQ2, GPR6, NACC2, OTOP3, TMEM200A, ARHGEF16, AC015813.1,
ZNF248, RNU6-728P, ELOVL6, WDR3, DLEC1P1, DBI, ENSG00000248406, AFTPH, SPART, ENSG00000283663, CABP1, SIM1, ENSG00000257433, IL12RB1, ENSG00000249846, ENSG00000280046, ENSG00000260186, NOXA1, LINC00472, ENSG00000234062, ENSG00000229324, CHKB-CPT1B, LYRM2, TM4SF19-AS1, MIR22HG,
AC022182.1, TVP23B, CDCA2, RGS6, MED26, SPAST, ENSG00000259053, WWC1, PAFAH2, IFT88, SLX9, ENSG00000158747, RTN4RL1, RAP1GAP, RPS15, HMGXB3, MRPL16, DCDC2, ENSG00000224441, DYNLRB2, C1orf116, PSMC3IP, AC068234.3, KCNG3, ENSG00000246250,
PSMD3, KIAA0586, INSIG2, RPL37A, CCDC177, CHID1, TRIM25, ENSG00000224093, MIR298, ENSG00000269139, WHSC1L2P, DNAAF5, ENSG00000204060, GPR143, ARHGAP4, PPP2R2B, CRYGS, ENSG00000278013, ISCU, ENSG00000234177, ELMOD3, ENSG00000269533, NBEA, EFTUD2, ATXN7,
EXOSC6, MIR4795, LIN7C, HECTD4, HOXD8, SLC7A5P1, ENSG00000256128, TIGD6, GNB1-DT, ATP6V1E2, SETBP1-DT, INTS12, FAHD2A, C1orf74, RYR1, ZNF586, NGLY1, BDH2, RN7SL444P, SND1, ZNF615, UBE2L3, C11orf98, EPHA6, C10orf90,
KCTD9, LINC01234, BCL9, FTO, SYNJ2BP-COX16, FAM120A, AC104389.5, BCAP29, RXFP3, FHL3, ADAT1, AC074044.1, ENSG00000229989, MAP3K5, H2BC6, AC239799.1, PHPT1, DNAJC19, STOML1, ENSG00000278986, SH2B1, CTBP1, PLEKHF1, FLYWCH1P1, ENSG00000249378,
PLEK, RRAGC, AC018653.1, ENSG00000247324, TRIM50, ADCY6-DT, H4C2, DCAF16, SFRP4, Z97205.2, TP53TG1, LINC02356, ATP5F1E, HMGN3, RMI2, PDE2A, UNC93B1, KIF14, NOL10, LOC105374989, MYC, ALDH1A1, AP002478.2, SSR4, SMYD3-AS1,
BTN2A1, CHML, TCEANC, RNF20, WDR41, PALM2, EMD, HSPA1A, SLFN13, EHD4, GGH, LINC01038, HTATIP2, SH2D3A, KRT18P58, ATP5PO, RBAK-RBAKDN, STXBP3, NMD3, AC024575.1, AC095057.2, DNAL4, LINC02343, POLE4, TFCP2,
RPS27P22, ETNK1, SLC26A7, SUPV3L1, WWTR1, SLC12A2, RPS12P31, AGK, CCDC39-AS1, ENSG00000267322, WSB2, RPS5, POLQ, KASH5, CHST10, ZSCAN16-AS1, AC074032.1, MAP3K8, CAB39, ENSG00000261080, AP001180.2, ANKMY2, ADA2, TAS1R1, IL17RA,
TCERG1, AC009107.1, DISC1, ENSG00000237236, ENSG00000266441, ENSG00000255121, TMEM161A, MCM8, KIAA0319, PSMC2, NPTX1, ZNF230, RHCE, LY86-AS1, CDC23, TWIST1, ENSG00000231310, SPACA9, SMC6, AL157813.1, AC002384.1, IPO9, SHCBP1L, RPS27L, ZNF252P-AS1,
FEM1B, NAT8, LOC124900285, UTP4, RSRC2, PSMD6, RPL34, SLC15A1, AC008572.1, SAMD3, AMMECR1, RCBTB2, SMARCA5, FILIP1L, D2HGDH, KRABD3, CTSD, ZNF225, EMILIN2, HSD17B7P2, ATAD1, ENSG00000270849, EML2, MIR132, MRNIP,
KCNC3, ZNF562, BAMBI, FER1L4, RGL1, BCAS1, ZNF555, BTBD9, PRPSAP2, ENSG00000230478, MCL1, DYNLT2, PPIH, SEC63, AL034374.1, CLEC17A, EPN1, STYX, PPP2R5C, ENSG00000229582, GORASP2, PTPN20, ENSG00000253421, ALKBH1, AC079414.1,
MTO1, CCDC160, ENSG00000231856, SMOC1, HNRNPK, ENSG00000268400, RTN4, ENSG00000261886, KIAA1586, PINK1, FAM86KP, ENSG00000200084, NMNAT2, RN7SKP9, AL161756.1, DGKZ, RPL26L1-AS1, AC004817.3, CDK20, OASL2P, LRP6, DDX3P2, TSHZ1, MUC12-AS1, TSC1,
CD48, RORC, UNC5C, WDCP, ZNF629, ENSG00000267905, UTP14A, MIR4787, NAA10, IFIH1, TRBV21-1, LY86, CHKB-DT, PPP1R2B, METTL6, HIST2H2AA4, NEK3, THAP10, ENSG00000273537, LNX1-AS2, GUCY1A1, FREM3, HIST2H2AA3, HEXA, RSPH4A,
KIF27, SRRM5, ENSG00000228917, ACVR1C, TBPL1, ENSG00000272205, MIR3662, PKP1, SCARF1, PRKAG1, NELFA, RGMB, ENSG00000227383, MTHFD2, ZNF721, ENSG00000271443, UPRT, PRR16, DDX24, TFDP1, ARMC7, MIRLET7A1HG, ENSG00000236153, SULT6B1, AC009560.1,
SLC30A6, ENSG00000277653, IFI27L1, SMARCA2, EIF2AK2, MTOR, PRAMENP, ELOA-AS1, ASPSCR1, BCAM, GOLM2, DIPK1A, GRK2, VSNL1, CLEC4OP, BTBD18, NIFK, SPDEF, AP000757.2, APEX1, ENSG00000270435, ENSG00000236352, SMG7-AS1, HSDL2, SNORD12C,
FLAD1, ESRRA, RN7SL164P, KIAA1328, SMAD3, KRTAP4-6, TRPM3, LINC02863, SLC48A1, PHF21A, SSU72-AS1, ENSG00000251484, SYCE3, CITED2, ENSG00000248554, TRDMT1, ERG28, RN7SL774P, ANKRD44, C15orf62, USP35, ENSG00000258325, DERL3, RPP21, KLHL9,
AL031775.2, NBPF15, STAC, ENSG00000267436, MTMR14, ROR1-AS1, HAAO, CEBPG, JDP2, MIR589, RAB5C, EXOC8, AFAP1L1, SHPK, P3H2, ENSG00000278797, SOAT2, ENSG00000279446, AL596244.1, LINC02944, HAUS7, ZNF417, MSL3, ESPNL, LRRC37A3,
DDB1, ENSG00000269954, TTC24, CCT7, ABCF2, ADGRD1, BICRA, C21orf91, ENSG00000258529, ENSG00000277916, IFFO2, TOMM20, ECI2-DT, ENSG00000270705, TRO, ANKAR, PHF14, NEURL1-AS1, ENSG00000223473, RPS17P6, EMC7, LDB1, ENSG00000227482, NIM1K, ENSG00000230212,
LONRF1, SAP30, TMEM156, LRRC27, ENSG00000270562, TGM2, HSPD1, TBCD, CCDC150, LCMT2, PRKAA1, PIPOX, CNDP2, AC211476.2, AC008115.1, MRPL9, LCN10, KIN, NFIC, UBE3C, OSBPL9, NARF-AS2, NEK7, SNHG1, AL357127.1,
OAS3, TNRC6C, TESC, SDHB, PPP1R26-AS1, GUSBP11, TRIM2, S100A10, NUTM2F, GRIN3A, SSB, ZNF345, EMC2, ENSG00000272086, AC245052.7, ZNF860, NBEAL1, BNIP3P32, MISO1, CDH24, ENSG00000256100, LTC4S, TK1, ENSG00000235656, MUC3A,
BCL2A1, WRNIP1, CD99, GRAP2, ARMH2, AC069234.1, CORO1A, IGFLR1, TMEM231, BTN2A2, G6PC3, POM121C, VTI1A, SPRTN, ZMPSTE24, STOM, LOC124906144, WNT5A-AS1, GSS, HOOK1, AC118555.1, SHTN1, ENSG00000260851, TLR3, TRIM74,
SLC30A5, RPL21, TSPO, ENSG00000221031, ENSG00000259747, LOC124903031, GLULP1, ENSG00000258072, PPP1R8, NCOA2, ZEB1, ZNF185, EML1, TMEM65, LINC00857, SGF29, KMO, PDE3B, TAPT1, USP21, ENSG00000269755, MYO6, COL7A1, ENSG00000230555, AC068724.1,
ZBTB46, SRP68, MRPS23, AC104653.2, F11R, SFR1, WDR74, MTA2, GCOM1, ADCY5, MARK4, ENSG00000254791, CCDC171, TFPT, AC120024.1, LOC107984948, MIR3180-5, LINC02552, ENSG00000236318, EPM2AIP1, LRP2BP, MT-TH, ROBO2, MSL2, AGK-DT,
AC010907.1, CCT5, SCAPER, ENSG00000228323, ENSG00000273472, CD22, WDR44, PSMD10, ENSG00000235013, LOC105376944, COX18, C12orf60, SIRT7, ATXN8OS, ENSG00000267336, SNORD58A, DCAF12, ENSG00000271192, AC008592.2, DOT1L, CEP83, KIF5B, ENSG00000270149, PIH1D1, AC008735.2,
CSTF3, C1orf35, MIR6720, MTF1, PPT1, ZPLD2P, TIPE2, ADM2, TACR1, ELAVL1, SLC43A1, ZKSCAN7, AC087612.1, LENG9, KIF1A, PDLIM3, ENSG00000227397, CLDN16, TXNDC15, C21orf58, ADGRE3, TAF3, EPHB1, ZSCAN12, AMPD3,
SLC38A4-AS1, PIKFYVE, CCNG1P1, FNDC3B, SEMA4A, ENSG00000235911, PRKCI, TAFA2, NOP16, LINC02774, TANGO2, ENSG00000271002, TLR5, NINJ2-AS1, AC064801.1, H3C9P, NHERF1, UBE2V1P4, DENND10, ENSG00000237193, MIR4799, DYNLT4, ENSG00000243193, CERKL, HARS2,
GRK6, ENSG00000154874, ATP6V0A1, DUBR, BORCS7, SNHG10, KIF26A, RNF41, TOMM34, SLC25A32, IQSEC2, EXOSC8, MAPK3, IGHV7-34-1, HMCES, ENSG00000225076, AL390066.1, LINC01686, DENND6A, THADA, MIR99AHG, SLC16A7, CCDC146, DAPL1, ENSG00000255136,
FOXK1, AGMO, LRRFIP1, SYT11, HRH1, AC136618.1, ECHDC1, ZNF543, AL121987.1, AL031848.1, PRKCA, AC010205.1, STXBP5-AS1, DCAF6, ENSG00000267059, CHIAP1, SOD2, ENSG00000248571, ENSG00000268133, LINC01506, RAI1, ENSG00000197943, USP24, NUDT18, CENPH,
ENSG00000235790, ENSG00000231668, EPHA5-AS1, RRAGC-DT, MANF, MIR4634, POLR3H, ABHD18, ENSG00000244560, TRIM11, ENSG00000223546, EP300, EIF2AK3-DT, AC074135.2, AKAP13, CZIB-DT, WDR55, EGR1, AKAP2, LINC02734, EIF4G2, LUZP1, PSMB6, BPHL, ZNF674,
TRIM14, MLYCD, XYLB, SNORD3J, ZNF382, ENSG00000186184, SCNN1G, SUCO, SEC61A2, ENSG00000274269, TOB2, ATXN7L1, COL20A1, B3GALT4, HCG25, STARD7, NUDT13, SLC12A4, QRICH1, GSK3B-DT, EME2, MAF1, FBXO45, FANCM, ENSG00000253633,
ENSG00000254762, TOM1L1, RBM11, EDRF1-DT, PKD1L1-AS1, AC018680.1, LOC105370047, ZNF273, NOD1, SLC2A2, AC027601.3, CAPN15, ENSG00000262099, LOC729654, GRB7, CCDC22, NUCLEOLIN, PIGG, AC091045.1, TENT5C, P2RY12, SRFBP1, ENSG00000258465, ATP6V0A4, FDXACB1,
OTUD7A, APOLD1, SEMA7A, CCT6P1, ZNF239, CCDC88C, TRMT5, BBS5, RO60, LINC02432, ENSG00000224807, TTC14, PPP1R35-AS1, B3GNT3, ENSG00000267827, ADARB1, AC067747.1, MSL3P1, PSMA7, PER2, COL26A1, SNRPB, UBL7-DT, ECE2, AC078850.2,
ENSG00000267147, VPS13B, DHODH, MTX2, BLTP3B-DT, SP2, LINC02902, AL732314.6, SLC35E1, PLPPR1, CMAHP, ABCB10, ZNF652-AS1, PKD2, HACE1, AC016027.1, APOBEC3B, SFXN5, TOX, CFLAR-AS1, ADAM22, FARS2, LAT2, RCN2, EPS15L1,
SHISA9, YWHAH, AC011516.1, ZNF362, PIEZO1, ENSG00000258290, TAF8, SF3A2, AC105105.2, NUDT16L1, ENSG00000263873, MTREX, CPLX1, RASA1, DTX3L, ZNF25, LINC01962, ARMC5, PEAK1, ZBTB1, H2BC21, SCIMP, AC004825.2, ENSG00000111780, TMEM220,
PWWP3A, LOC101929536, TJAP1, AC084211.1, ENSG00000239445, VTA1, RNU6-951P, HYAL4, ENSG00000264538, AC110769.2, LINC01708, AL034428.1, PRPF38A, PTCD2, AC040174.1, CNTD1, SHMT2, POLG, GAS7, MKRN1, MTUS1, MIR6821, CYP3A5, ATXN7L2, RANBP17,
ATG16L2, AC133961.1, BSCL2, IL5RA, G6PC1, HSDL1, HLA-H, EEPD1, AVL9, ENSG00000280422, EIF3K, RDH5, NXPE3, GTF2B, LINC00486, LTBP4, ENSG00000260031, RPH3AL, ENSG00000279119, NOP58, MAPK9, IGHJ2P, MIR7156, LOC124903667, EFNA3,
ATG9A, SPATA4, ATE1, SNORD60, SMAD7, ENSG00000271298, AK7, ENSG00000223478, ENSG00000271200, NHEJ1, SPPL3, ETV5, MAPK1IP1L, PATL1, AC092535.4, YJU2B, TOR1AIP1, ENSG00000261884, IFT57, TRBJ2-6, LINC00620, AL136368.1, DTX4, LINC03064, RBM6,
PKN3, MYCBP2-AS1, SH3PXD2A, ADGRV1, FUT9, AAAS, AC006026.3, LOC100131496, SNRPF-DT, ARL6IP4, TRIM11-AS1, ENSG00000271727, TRIM68, AC019131.1, ENSG00000234233, FBN1, SACK1G, GLUD1, CEP350, SLC25A5, METTL14-DT, C8orf34-AS1, ZNF737, RASD1, DAPK2,
GOLGA7, S100A2, CHMP3, CLASP2, GNAS, TRBJ2-5, ADI1, CNTRL, MXI1, C9orf163, ZNF669, ADAM3A, NUDT11, AC092117.1, CFAP276, OXTR, SMARCD3, ZMIZ2, SSUH2, ENSG00000260657, TRPV4, SERPINE1, LOC101929408, PRRC2C, NTHL1,
MICU1, GABBR2, DUSP4, FRMPD2, C1orf174, ZNF713, SNORD2, TJP2, CALR, NODAL, ZBTB9, RPS7, ZRANB2, PDLIM2, MIR4681, ZNF625, GRK3, STRAP, TRAPPC3, MSRB2, LRAT, FYTTD1, SULT2B1, ANKRD63, MILIP,
FKBP9, CD101-AS1, ENSG00000268790, SEC31A, ENSG00000227398, UICLM, LIG3, LINC01126, FAR2P3, MRPL34, SELPLG, ENSG00000267001, RNA5SP432, ENSG00000254706, NBPF17P, ADAM19, LMNTD1, RECQL, ENSG00000273171, PTDSS1, OR2W1-AS1, ANKRD33BP1, ENSG00000214867, FRMD4A, STX1B,
PAQR4, PLEKHH1, MIR4497, MSI1, AC022098.2, ENSG00000279689, SLC6A12, IGHVII-15-1, NKAPP1, ZAP70, SPAG8, AL358933.1, YES1, BICRA-AS2, FBRSL1, ENSG00000250508, GSTCD, LOC101927702, PXN, LINC01794, MT1E, SMIM12, TMEM263-DT, MIR941-3, AL358779.1,
SH3BP5-AS1, SNRPB2, CARHSP1, ATP6V0D2, FAM220A, MRPS25, CLK1, RNU1-123P, BAG5, MBNL3, PIGU, ZNF133, ENSG00000260443, ZNF700, ZNF621, PPP1CC, SCG5, NRIP2, MLXIP, FBF1, PRKG2-AS1, NRG2, TEX41, OVOL2, ENSG00000270560,
ZNF503-AS1, RBM15-AS1, ADORA2A, ARK2C, SMARCD2, APBA2, ENSG00000236017, ZNF747, FERRY3, SLCO4A1, RN7SL834P, USP2-AS1, NAT16, YPEL1, RNU1-1, AC103724.3, CA11, MARCHF7, TBC1D4, EDF1, MIA2, ENSG00000279708, SCPEP1, FAM151B, DPY19L2P3,
ARHGAP11B-DT, GAMT, DPY19L3, SSR2, AC138512.1, POMP, MAP3K4, ENSG00000280607, PXT1, ENSG00000217825, RFC3, AC126755.3, FAM27B, TMEM11, NAA60, MIRLET7F1, XNDC1N, INTS13, TRIM9, AL021878.2, SNTB2, ATG10, CXCL2, CLDN7, ARHGEF33,
ARHGAP42, ENSG00000252211, SIRPD, ENSG00000253181, THUMPD1, FLJ38576, KIF13A, ENSG00000267179, AL844908.2, HAUS6, TTC27, SLC25A13, SHH, KIF22, TTC23L-AS1, RNU6-163P, SCAP, CRMP1, AC008750.5, RPS3A, AC073263.1, ENTR1, RPS20, ENSG00000164393, RPGRIP1,
MIR4739, EIF4A2, RPS12, ENSG00000279422, SORCS1, SLC17A5, PARP10, LOC124900350, ZNF793-AS1, RBAK, ENSG00000279369, KRT73, ENSG00000260608, KIT, TMEM109, BLVRA, GEMIN6, ENSG00000261804, FOSB, ENSG00000253981, ENSG00000197912, MLLT3, MAPT, XPO5, VPS53,
LINC00665, ENSG00000273340, POP5, DDR1, CEP97, PRDM6-AS1, GPAA1, PROCR, LINC01634, NDUFA6, SPOUT1, AC021422.1, RGS5, MYL12-AS1, AC069148.1, KLHL32, ZNF513, EHD4-AS1, RLIG1, HMGN1P5, FAM111A, ZNF14, AP002761.4, NCKAP5L, ITGA1,
NDUFB2-AS1, TRUB1, ENSG00000226944, ENSG00000237786, LOC645967, C3orf38, RPS29P20, TMPRSS3, GRB14, ABI1, PSME3IP1, ENSG00000216331, CCDC110, LOC101929270, LOC124901449, GTF3C5, SELENOW, AC018558.1, SNRPA1-DT, AC112220.2, SUN3, GTF2H1, TENM3, ZSCAN2, ENSG00000234784,
PCDHB2, ENSG00000277119, CHMP1B, PITX1, AL160396.1, LYPLAL1-DT, AL451137.2, CASZ1, NR1H2, PRC1, CFAP69, RPL26L1, ARMC6, AP3B1, AGO3, FBXO11, AC244517.4, RNF6, DHX30, TIMM9, MAGOH-DT, MIR4999, RN7SL446P, ABCA6, PCMT1,
ENSG00000256987, VPS45, TIMM17A, CBX4, KDR, HVCN1, TNFSF10, TMED7-TICAM2, SPINT2, PGPEP1L, PSKH1, LGALS8, GAS6-DT, GALNT4, UNK, JUNB, LINC01291, MVB12A, PCNP, ENSG00000225530, LOC158434, ANKHD1-DT, NHLRC4, AC087276.2, ENSG00000253618,
ENSG00000255760, ENSG00000275559, ENSG00000228201, JAG1, AGO1, WASHC5, BRWD3, DENND2B, LONRF3, METTL15, GNG5B, AL109741.3, ZNF488, THEMIS2, CACNG5, AL713965.1, ENSG00000226553, AC108102.1, METTL14, MAST4, AL031710.2, SYS1-DBNDD2, AL022157.1, ENSG00000224466, LRRC59,
AC108488.2, ZNF786, SCN2A, PCGF6, GNAI1, HOXA1, ZFP1, KLHDC2, MTMR3, LTB4R, XYLT2, SOX12, PRRC2B, PRPF6, PEX2, MDH1, RPL5P24, PEX1, CSNK2A2, SLC20A1, FAM86EP, RNU7-60P, RBM33-DT, ENSG00000233170, UQCR11,
TRGV1, NAPA, H3C6, IRAG1-AS1, ENSG00000260057, OGDHL, ACTA2, PPA1, RDH13, STAG2, RBBP9, BRD10, RTN1, TMEM45A, MCCC2, ENSG00000224128, SENP1, ZNF347, FRYL, ENSG00000280331, NCKAP1L, ACVR2B-AS1, AC090826.2, AAGAB, LMO4,
KU-MEL-3, CNIH4, ENSG00000279649, S100A14, DNAI4, GPC3, TENT5D, DUSP5, CCDC90B, ENSG00000267654, HSPA12A, OTOG, AL133304.1, POC1B-GALNT4, LOC105370921, ZNF516, NDRG3, ART3, ZDHHC8BP, ENSG00000279198, SNAP91, PDHB, FERMT2, SCO1, ENSG00000267150,
IGLJ5, LINC02392, AC006974.2, TGS1, RASSF1, EIF1AD, AL135818.1, PROK2, RAC1, TRIM59-IFT80, CLIC4, LY6G5C, TMPRSS12, MED23, TNRC18, HIC2, ANKRD16, TOMM22, MTRR, RNY1, H2BC12, MINDY2-DT, ENSG00000261821, WDR75, KCTD6,
IL6R-AS1, LRRC49, RFESD, MLLT6, LTAP1, ENSG00000267022, RAD23A, LOC124900352, PLAG1, MORF4L2, HOXA10, YAE1, TTC23L, GPRC5B, AC051619.8, AC010976.1, CDSN, STX16, AL356859.1, DNAJC11, FAM204A, EMILIN3, CNPY2, TTLL6, PCSK2,
ENSG00000226803, GALNS, ENSG00000259171, GRK3-AS1, TIMM10B, SHISA6, ZNF766, AC073842.1, AC010531.7, JRKL, RWDD1, TMEM184C, ZSCAN9, TMEM267, ENSG00000264187, ENSG00000266929, CFAP44, ENSG00000213061, LPIN3, SNPH, ENSG00000237864, UQCRC1, FN1, MTUS1-DT, ENSG00000225938,
TMEM18, JMJD7, ABCF3, TENM4, EDN2, PARP15, AGPAT1, NFE2L1, MSTO1, PNKD, ENSG00000270614, LOC124902923, SIK3, RBM27, TNFRSF21, ENSG00000272762, MYL6B-AS1, LINC02361, CACNG2, OTUD1, HIF3A, UVRAG, ZNF79, UQCC4, CYB5R3,
SEMA6B, AKNA, NDST2, RNF5, RNU7-38P, AL035427.1, LOC124904642, MRPL3, SH2D2A, ENSG00000260493, PPAT, UBAC2, SDC3, ENSG00000224321, RFPL2, ENSG00000266117, ZNF277, RTCA, SLC27A4, RN7SKP135, ENSG00000108516, ENSG00000226193, LOC124904137, XPOT, NUMA1,
PKDCC, AMIGO3, TEDC2-AS1, ARL6IP6, TOX2, MINAR2, RNVU1-19, ENSG00000259738, PHF24, HADHB, ENSG00000226074, ZBED11, NDUFS3, CCDC34, ATG4C, DDX55, LINC01145, IGKV1D-8, LINC00473, UBA1, RNU1-19P, DUS3L, THRAP3, IFT27, STARD8,
ICAM4-AS1, COMMD3-BMI1, GTPBP2, FEV, PRKAB2, ST3GAL3, LINC02615, PPP5C, TMEM92, FAM117A, NECAP1, TRAF6, AP4E1, TMEM116, TMTC3, NOG, INSR, AC007950.2, RPAP2, TMEM40, RNF167, ATM, RNASEH1, ENSG00000131152, POR,
C11orf52, OXSM, CP, ZNF217, SPACA1, ZFP82, LOC101929657, METTL5, BACE2, ESM1, CERT1, SCARNA16, TM2D1, AC105393.2, CD24, DMAC2, CHRM3-AS2, ZNF182, BTN2A3P, ZNF140, COX5A, AL157400.5, FABP5P3, SEC61G-DT, PNPLA7,
ANOS1, SYT8, RAVER2, DPM1, IGHVII-44-2, SNAPC2, POLE3, NDUFAF5, NFXL1, POLRMT, ENSG00000219163, PCDHA5, ENSG00000283156, SNHG32, AGTRAP, DZIP1, AHSA2P, PPP2CA, LCIIAR, ZMYM6, LBX2, AC034102.4, NAPSB, CRKL, GIPC1,
SLC6A6, TAGLN2, MED15P6, PPP1R14C, AL592402.1, MDGA1, ENSG00000253111, C1QBP, QTRT2, MRPS24, MIR587, C20orf204, ZC3HAV1, ENSG00000279935, PSMA6, ZNF57, PINX1, ENSG00000179362, GALNT15, TMEM143, RNF180, EPO, ALDH2, ENSG00000256377, NRDE2,
FAM162A, MIA2-AS1, AC080129.1, BPTF, OAZ1, ENSG00000262067, AL606970.2, WNK2, ANXA5, ENSG00000278144, PRAME-AS, AL022313.2, UTP23, PA2G4, CYYR1, ENSG00000225760, NEMF, TTC5, ENSG00000258527, GBP6, ZBTB48, JRK, IKZF2, MIR9-3HG, PPIL3,
COPS7B, ELK1, SRSF6, TRAV5, TTYH2, SLC25A48, MBD2, RGS16, ZNF780B, HSD17B2, AC024267.3, AL691482.3, BCKDHB, VWC2L, AHSG, RHBDF2, ENSG00000277072, ATRAID, NPW, ALDH9A1, AC107074.1, MAOA, SAMSN1, GET1, POTEH,
KCND1, GVQW3, TMEM216, AP000424.2, SMIM10L2B, P2RX6, LONP2, ZNF670-ZNF695, PBXIP1, WSCD2, ADH5, KLLN, PPP1R35, DGAT1, MAPK6-DT, AC114956.3, ENSG00000229931, COA1, RAD18, CNOT3, ADD3-AS1, TMEM94, DROSHA, AC134312.1, UACA,
LAMP1, ENSG00000267640, AL390835.1, PJA2, ZNF470, G3BP2, ENSG00000253294, AC087500.2, ENSG00000280225, DYNC1H1, DLL3, CLUL1, MRPL17, DARS1, NDUFA6-DT, ECPAS, GEMIN7, PCNX3, ENSG00000250711, POMC, ENSG00000204685, AL132712.1, LOC101927608, EXOC3, RPS15AP1,
SSC4D, NAGPA-AS1, ZNF442, ENSG00000235501, NEK2, PRSS16, GLRA1, CDCP1, JADE3, SLC23A2, TOX3, PDCD7, TBC1D15, OSGIN1, ENSG00000225975, MECP2, LINC01280, CCDC92, AC121761.2, TSPAN4, TMEM150C, DHRS13, CASTOR1, AC092941.1, ARHGEF25,
LOC392440, ABCC6, PKN1, ENTPD8, HYCC2, ENSG00000278104, RNU2-60P, CLEC4A, FAM161B, TLE2, SLC39A8, ENSG00000255921, ENSG00000254483, CHD9, RPRD1B, SPOCK3, RAP2C, DCPH1, ADORA1, IL17RC, MBNL1-AS1, CD27-AS1, NEDD4, TEX10, EXOC1,
ENSG00000248050, TNFAIP1, PAX6, LINC02614, ZC3H6, PRR4, PRKRA, ENSG00000257097, NMT1, AL132801.1, AL391422.3, DPP9, CLCN5, FBXO32, RNU6ATAC, ENSG00000224614, JPH2, POC1A, MIR219A1, SAR1A, SETD6, LINC01299, ASPHD2, EEIG1, ENSG00000202360,
IGHVIII-2-1, MAP2K4P1, NRSN2, GRHL2-DT, RNU6-927P, MAFF, GRIA1, MNT, NFS1, P2RY8, CTU1, RHNO1, SHQ1, MAD1L1, NES, ENSG00000214189, SLC1A1, RABEP2, ENSG00000256725, MTRF1, AL137060.3, AL355075.4, ABCA3, ENSG00000267662, OAS1,
PAQR8, AP005264.1, TM4SF1-AS1, SLC45A2, CDK5RAP1, ZNF438, AL357033.3, RLIM, AC010327.5, LRFN2, AC026691.1, SLC4A3, SLC41A2, AC092143.2, PCCB, GBP4, DTWD1, SLC75A1, TSPAN9, AC027644.3, ZNF468, LHX3, SLC9A1, ENSG00000162840, RIN1,
MTAP, NCK2, PEBP1, TPPP3, TASP1, ENSG00000271099, CCZ1P1, MOB1B, MTMR9, ENSG00000258675, MAPK8IP3, ENSG00000227236, EEF1G, ENSG00000253623, DLGAP4-AS1, ZNF16, ENSG00000215464, NSG2, GOT1, INSIG1, DYNC1I2, LOC100287243, AC083843.2, AL133304.3, TMEM255B,
MTPAP, ENSG00000276940, GFRA3, SFI1, AC017100.1, CCDC167, ANAPC15, TBC1D22A, SERPINE3, MFN1, MTARC2, SLC16A12, MOGAT1, YAP1-DT, AC023078.1, AC084782.1, DBNL, UBXN2A, BCAN, GPSM3, DHFR, FAM193B, ZNF281, LETM2, MTMR12,
COPB2, DEPTOR, AC010761.6, LILRB4, CDKL3, LINC01497, PDXP-DT, CRK, ITPKA, MPND, MIMS2, ENSG00000276470, TM9SF3, ENSG00000272869, MGC16275, SNRNP70, ENSG00000235944, NOC4L, FAM171B, RNU5B-4P, BOD1L1, AC233280.1, ACSL6, C1orf198, KAT8,
EPOR, RIC8A, MIR5094, ZNHIT3, CLCN3, MRPL33, LINC01852, CASP3, SYTL4, ENSG00000235214, TRIT1, TEAD1, SEC62, BPIFB2, PTPN12, PPOX, FAM90A1, CFL2, RRAGB, LINC01739, ARID4B, PRAME, IGFBP3, FDPSP9, AC006581.1,
LINC03235, POLDIP2, CADM4, MGA, NDUFAF6, TMEM98, PDGFRA, ENSG00000245322, AC025575.2, CD83, ENSG00000241318, LINC02226, ENSG00000279004, PPP1R3C, HTRA2, DNMT1, LINC03040, HYAL3, RSF1, ANKFY1, ZDHHC16, AC002480.4, PODXL, TRG-AS1, NKTR,
BDP1, TXNDC9, HLA-V, ENSG00000152926, ENSG00000278999, NOAZFP, EDN3, ENSG00000225511, LINC02028, SYT1, CALD1, USP38-DT, COPS8-DT, LOC124904478, AUNIP, MSANTD2, MRPL47, R3HCC1L, AC104521.1, MIR151A, CCR1, EFCAB11, CLPB, ZNF559-ZNF177, PANX1,
AC024451.4, HIPK1, CCDC138, ENSG00000258311, AL049780.2, GNL2, ADCY10P1, AL645608.8, KIAA1143, ENSG00000257289, CHMP7, LOC124904695, MAP3K2-DT

Factor: RBPJ (recombination signal binding protein for immunoglobulin kappa J region)
